# Pkn3

Organism: Mus musculus
Source: miEAA, miRTarBase mature

microRNAs (2):
- mmu-miR-214-3p
- mmu-miR-761
